# Blood_CT2_CD56 bright Natural killer

Organism: Homo sapiens
Source: Harmonizome dataset HuBMAP ASCT+B Annotations
Set type: cell type
Association: gene-cell type associations from curated genetic association studies
Measurement: association by various assays and literature curation

Genes (8):
CLIC3, GZMK, KRT20, CD19, CST7, FCGR3B, KLRB1, XCL1

Link: http://purl.obolibrary.org/obo/CL_0000938
